Organism: Homo sapiens
Source: GeneSigDB
Tissue: Viral
Study organism: Human
Platform: N/A
Source paper: PMID 15670303, Table11

Genes (109):
- UBP1 (upstream binding protein 1)
- RPL10 (ribosomal protein L10)
- RPL36A (ribosomal protein L36a)
- EEF1D (eukaryotic translation elongation factor 1 delta)
- VDAC2 (voltage dependent anion channel 2)
- STX8 (syntaxin 8)
- CREB1 (cAMP responsive element binding protein 1)
- SLC35A3 (solute carrier family 35 member A3)
- UBE2N (ubiquitin conjugating enzyme E2 N)
- PSMB4 (proteasome 20S subunit beta 4)
- ZFR (zinc finger RNA binding protein)
- SERPINE2 (serpin family E member 2)
- ATP5PO (ATP synthase peripheral stalk subunit OSCP)
- ASB15 (ankyrin repeat and SOCS box containing 15)
- EIF2S2 (eukaryotic translation initiation factor 2 subunit beta)
- SLC25A46 (solute carrier family 25 member 46)
- AP3B1 (adaptor related protein complex 3 subunit beta 1)
- LRRC42 (leucine rich repeat containing 42)
- NMT1 (N-myristoyltransferase 1)
- VPS33A (VPS33A core subunit of CORVET and HOPS complexes)
- KTN1 (kinectin 1)
- GABPB1 (GA binding protein transcription factor subunit beta 1)
- ZNF292 (zinc finger protein 292)
- ALOX15B (arachidonate 15-lipoxygenase type B)
- H3-3B (H3.3 histone B)
- ATP1B1 (ATPase Na+/K+ transporting subunit beta 1)
- DSP (desmoplakin)
- DUSP10 (dual specificity phosphatase 10)
- TARS1 (threonyl-tRNA synthetase 1)
- HM13 (histocompatibility minor 13)
- CEP192 (centrosomal protein 192)
- AC142525.3
- PAK1 (p21 (RAC1) activated kinase 1)
- SPCS3 (signal peptidase complex subunit 3)
- SORD (sorbitol dehydrogenase)
- TDG (thymine DNA glycosylase)
- CRYZL1 (crystallin zeta like 1)
- SLC16A1 (solute carrier family 16 member 1)
- ITGA6 (integrin subunit alpha 6)
- CERS2 (ceramide synthase 2)
- SLC25A4 (solute carrier family 25 member 4)
- CDC16 (cell division cycle 16)
- APEX2 (apurinic/apyrimidinic endodeoxyribonuclease 2)
- EBNA1BP2 (EBNA1 binding protein 2)
- POLR3K (RNA polymerase III subunit K)
- HMGA2 (high mobility group AT-hook 2)
- XBP1 (X-box binding protein 1)
- AHCY (adenosylhomocysteinase)
- SFXN1 (sideroflexin 1)
- MCM3 (minichromosome maintenance complex component 3)
- VPS11 (VPS11 core subunit of CORVET and HOPS complexes)
- HEXB (hexosaminidase subunit beta)
- RPS25 (ribosomal protein S25)
- B2M (beta-2-microglobulin)
- EEF1B2 (eukaryotic translation elongation factor 1 beta 2)
- SRP9 (signal recognition particle 9)
- SLC25A3 (solute carrier family 25 member 3)
- RBMS1 (RNA binding motif single stranded interacting protein 1)
- RPS8 (ribosomal protein S8)
- PPARD (peroxisome proliferator activated receptor delta)
- ELP1 (elongator acetyltransferase complex subunit 1)
- UBE2G1 (ubiquitin conjugating enzyme E2 G1)
- RAB6C (RAB6C, member RAS oncogene family)
- HPS3 (HPS3 biogenesis of lysosomal organelles complex 2 subunit 1)
- HAX1 (HCLS1 associated protein X-1)
- RAE1 (ribonucleic acid export 1)
- RPL7 (ribosomal protein L7)
- NPM1 (nucleophosmin 1)
- UFD1 (ubiquitin recognition factor in ER associated degradation 1)
- SHANK2-AS3 (SHANK2 antisense RNA 3)
- NAB1 (NGFI-A binding protein 1)
- PALS2 (protein associated with LIN7 2, MAGUK p55 family member)
- FNBP4 (formin binding protein 4)
- CLDN7 (claudin 7)
- SNRPG (small nuclear ribonucleoprotein polypeptide G)
- RPL31 (ribosomal protein L31)
- PTS (6-pyruvoyltetrahydropterin synthase)
- PUM1 (pumilio RNA binding family member 1)
- CNTNAP2 (contactin associated protein 2)
- UBE2E1 (ubiquitin conjugating enzyme E2 E1)
- RPS11 (ribosomal protein S11)
- RPL26L1 (ribosomal protein L26 like 1)
- UBE2V1 (ubiquitin conjugating enzyme E2 V1)
- AUH (AU RNA binding methylglutaconyl-CoA hydratase)
- MCM5 (minichromosome maintenance complex component 5)
- RRAD (RRAD, Ras related glycolysis inhibitor and calcium channel regulator)
- RUBCN (rubicon autophagy regulator)
- PDIA4 (protein disulfide isomerase family A member 4)
- HNRNPDL (heterogeneous nuclear ribonucleoprotein D like)
- EXT2 (exostosin glycosyltransferase 2)
- BAG3 (BAG cochaperone 3)
- CENPF (centromere protein F)
- ALAD (aminolevulinate dehydratase)
- PSMD13 (proteasome 26S subunit, non-ATPase 13)
- API5 (apoptosis inhibitor 5)
- STUB1 (STIP1 homology and U-box containing protein 1)
- NDUFS3 (NADH:ubiquinone oxidoreductase core subunit S3)
- RPS7 (ribosomal protein S7)
- SNAPC3 (small nuclear RNA activating complex polypeptide 3)
- RNF20 (ring finger protein 20)
- CANX (calnexin)
- ATP5PF (ATP synthase peripheral stalk subunit F6)
- SNX16 (sorting nexin 16)
- TRIM26 (tripartite motif containing 26)
- HAT1 (histone acetyltransferase 1)
- LSM3 (LSM3 homolog, U6 small nuclear RNA and mRNA degradation associated)
- SNRPE (small nuclear ribonucleoprotein polypeptide E)
- CLN5 (CLN5 lysosomal BMP synthase)
- OXA1L (OXA1L mitochondrial inner membrane insertase)

Signature: Viral_Ahn05_157genes
Table 1. Summary of gene expression changes; new cervical cancer-related genes that differentially up- or down-regulated in HPV-16-positive cervical cancer cell line (SiHa) are summarized
